Set: positive regulation of blood pressure
Species: Homo sapiens
Database: Harmonizome dataset GO Biological Process Annotations 2023
Description: Any process in which the force of blood traveling through the circulatory system is increased. (Gene Ontology, GO_0045777)
Link: http://amigo.geneontology.org/amigo/term/GO_0045777
Set type: biological process
Association: gene-biological process associations from curated gene annotations
Measurement: association by literature curation

Genes (9):
ACE, CARTPT, GLP1R, ID2, OR51E2, QRFP, SPX, TAC3, TBXA2R
